Organism: Mus musculus
Source: Gene Ontology annotations
Aspect: molecular function
Evidence codes: IBA biological aspect of ancestor; IDA direct assay; IEA electronic annotation; IGI genetic interaction; IMP mutant phenotype; IPI physical interaction; ISO sequence orthology

Genes annotated directly (5):
- Agtr1b: enables, IEA; ISO
- Agtr2: enables, IGI with Agt (part of angiotensin-mediated vasodilation involved in regulation of systemic arterial blood pressure; part of angiotensin-activated signaling pathway) PMID:10425188; IDA (occurs in pallidum) PMID:9878677; IPI with UniProtKB:P11859 PMID:9878677; IEA; 2 more
- Agtrap: enables, IMP PMID:10425188
- Agtr1a: enables, IEA; ISO
- Fbxw7as1 (F-box and WD-40 domain protein 7 antisense transcript 1): enables, ISO

GO term: angiotensin type II receptor activity
An angiotensin receptor activity that acts via Gi protein coupling and cGMP (NO) generation, and may also act via additional signaling mechanisms.
Identifier: GO:0004945
Parent terms: is a angiotensin receptor activity
